# immature B cell differentiation

Organism: Homo sapiens
Source: miEAA, miRPathDB GO Biological process mature

microRNAs (3):
hsa-miR-186-5p, hsa-miR-203a-3p, hsa-miR-218-5p
